Organism: Homo sapiens
Source: Enrichr library Rummagene transcription factors
Set type: gene sets mined from supplementary tables of open-access papers
Resource: https://rummagene.com/

Genes (25):
- BMP2K (BMP2 inducible kinase)
- CASP1 (caspase 1)
- CBFA2T3 (CBFA2/RUNX1 partner transcriptional co-repressor 3)
- CD53 (CD53 molecule)
- CD80 (CD80 molecule)
- CFHR1 (complement factor H related 1)
- CFHR2 (complement factor H related 2)
- F9 (coagulation factor IX)
- FAM216B (family with sequence similarity 216 member B)
- FES (FES proto-oncogene, tyrosine kinase)
- FSTL3 (follistatin like 3)
- IL24 (interleukin 24)
- KIF23 (kinesin family member 23)
- LIF (LIF interleukin 6 family cytokine)
- MGAT2 (alpha-1,6-mannosyl-glycoprotein 2-beta-N-acetylglucosaminyltransferase)
- MRTFA (myocardin related transcription factor A)
- MSL1 (MSL complex subunit 1)
- MTHFD2 (methylenetetrahydrofolate dehydrogenase (NADP+ dependent) 2, methenyltetrahydrofolate cyclohydrolase)
- MYOCD (myocardin)
- PLEKHG1 (pleckstrin homology and RhoGEF domain containing G1)
- SPARC (secreted protein acidic and cysteine rich)
- TEAD4 (TEA domain transcription factor 4)
- TMCO5A (transmembrane and coiled-coil domains 5A)
- YARS1 (tyrosyl-tRNA synthetase 1)
- YEATS2 (YEATS domain containing 2)

Gene list: PMC10363146-41598 2023 38681 MOESM1 ESM.pdf-344-GBX1 GBX1
Study: PMC10363146
